Organism: Drosophila melanogaster
Source: Gene Ontology annotations
Aspect: biological process
Evidence codes: IBA biological aspect of ancestor

Genes annotated directly (3):
- CG8349 (uncharacterized protein): involved in, IBA
- CG8353 (uncharacterized protein): involved in, IBA
- CG8360 (uncharacterized protein): involved in, IBA

GO term: uridine biosynthetic process
The chemical reactions and pathways resulting in the formation of uridine, uracil riboside, a ribonucleoside very widely distributed but occurring almost entirely as phosphoric esters in ribonucleotides and ribonucleic acids.
Identifier: GO:0046109
Synonyms: uridine anabolism; uridine biosynthesis; uridine formation; uridine synthesis
Parent terms: is a uridine metabolic process; is a pyrimidine ribonucleoside biosynthetic process
